Relations of Homo sapiens DYNLRB1 in curated interaction databases, through Pathway Commons

DYNLRB1 interacts with AKAP12 (BioGRID) [PMID 22863883]; ARHGAP5 (BioGRID) [PMID 28718761]; BAP1 (BioGRID) [PMID 35446349]; BCL2L1 (IntAct) [PMID 10198631]; BCL2L11 (IntAct) [PMID 10198631]; CAPZB (BioGRID) [PMID 35271311]; CCDC88A (IntAct/BioGRID) [PMID 26496610]; CENPJ (IntAct/BioGRID) [PMID 26496610]; CEP192 (BioGRID) [PMID 28718761]; CFTR (IntAct) [PMID 36012204]; CHCHD4 (BioGRID) [PMID 33961781]; CHMP4C (BioGRID) [PMID 31586073]; CLASP1 (BioGRID) [PMID 35271311]; CLIP1 (BioGRID) [PMID 35271311]; CPEB1 (HPRD) [PMID 12629046]; CRCP (IntAct/BioGRID) [PMID 32296183]; CUL3 (IntAct/BioGRID) [PMID 21145461, 35563538]; DBT (BioGRID) [PMID 28718761]; DCTN1 (BioGRID) [PMID 28718761]; DCTN2 (BioGRID) [PMID 22939629]; DNAH7 (IntAct) [PMID 20360068]; DRG2 (BioGRID) [PMID 28718761]; DYNC1H1 (IntAct/BioGRID) [PMID 22939629, 24986880, 26496610, 28718761, 35271311]; DYNC1I1 (IntAct/BioGRID/HPRD) [PMID 12475967, 16189514, 28718761, 33961781]; DYNC1I2 (IntAct/BioGRID) [PMID 22863883, 24986880, 25416956, 28718761, 35271311].
DYNLRB1 interacts with DYNC1LI1 (BioGRID) [PMID 22863883, 28718761, 33961781, 35271311]; DYNC1LI2 (IntAct/BioGRID) [PMID 22863883, 24986880, 35271311]; DYNC2H1 (IntAct) [PMID 31451806]; DYNC2I1 (IntAct/BioGRID) [PMID 28718761, 31451806]; DYNC2I2 (IntAct/BioGRID) [PMID 27173435, 28718761, 31451806]; DYNC2LI1 (IntAct/BioGRID) [PMID 28718761, 31451806, 35271311]; DYNLL1 (IntAct/BioGRID) [PMID 20360068, 22939629, 24986880, 26496610, 31451806, 35271311]; DYNLL2 (BioGRID) [PMID 35271311]; DYNLT1 (IntAct/BioGRID) [PMID 22939629, 24986880, 26638075, 27173435]; DYNLT2B (IntAct/BioGRID) [PMID 27173435]; EIF4ENIF1 (BioGRID) [PMID 28718761]; ELL (BioGRID) [PMID 28718761]; ELP6 (BioGRID) [PMID 28718761]; EPB41 (IntAct) [PMID 17353931]; FLNC (BioGRID) [PMID 22939629]; GATD3 (BioGRID) [PMID 28718761]; HLA-B (IntAct) [PMID 17353931]; HSPH1 (BioGRID) [PMID 14733918]; IFITM1 (BioGRID) [PMID 34709727]; ITFG1 (BioGRID) [PMID 25437307]; KIF11 (IntAct/BioGRID) [PMID 26496610]; KRT19 (BioGRID) [PMID 28718761]; LAMTOR2 (BioGRID) [PMID 22939629]; LARP7 (BioGRID) [PMID 29845934]; LNX1 (BioGRID) [PMID 29121065].
DYNLRB1 interacts with MAGEA2 (IntAct/BioGRID) [PMID 32296183]; MAGEA2B (IntAct/BioGRID) [PMID 32296183]; MAPRE1 (IntAct/BioGRID) [PMID 26496610, 35271311]; MAPT (IntAct/BioGRID) [PMID 26269332, 35063084]; MORC3 (BioGRID) [PMID 28718761]; MPHOSPH6 (BIND/IntAct/HPRD) [PMID 15231747]; MPHOSPH8 (IntAct/BioGRID) [PMID 26496610]; MRPS26 (BioGRID) [PMID 22939629]; MYC (IntAct/BioGRID) [PMID 21150319, 35013218]; MYCN (BioGRID) [PMID 35013218]; NAGK (BioGRID) [PMID 27646688]; NINL (BioGRID) [PMID 26485645]; NRP1 (BioGRID) [PMID 34709727]; NUDC (BioGRID) [PMID 33374456]; OSGEP (BioGRID) [PMID 28718761]; P2RY6 (IntAct/BioGRID) [PMID 30833792]; PAFAH1B2 (IntAct) [PMID 26496610]; PALS2 (BioGRID/HPRD) [PMID 15231747]; PHB1 (BioGRID) [PMID 27025967]; PHLDA3 (IntAct) [PMID 17353931]; PIK3AP1 (BioGRID) [PMID 28718761]; PLEKHG2 (BioGRID) [PMID 28718761]; PLOD3 (BioGRID) [PMID 22939629]; RAB21 (BioGRID) [PMID 28718761]; RAF1 (BioGRID) [PMID 36244648].
DYNLRB1 interacts with RNF123 (BioGRID) [PMID 29676528]; RUFY1 (BioGRID) [PMID 36282215]; SAFB (BioGRID) [PMID 22939629]; SEPTIN2 (BioGRID) [PMID 22939629]; SHLD3 (IntAct) [PMID 29656893]; SMG7 (BioGRID) [PMID 28718761]; SUGT1 (BioGRID) [PMID 28718761]; TCTE1 (IntAct) [PMID 26638075]; TGOLN2 (BioGRID) [PMID 35696571]; TNIP2 (BioGRID) [PMID 27609421]; TRIM67 (BioGRID) [PMID 36215168]; TUBB4B (BioGRID) [PMID 35271311]; UNK (BioGRID) [PMID 28718761]; VCP (BioGRID) [PMID 29540532]; ZNF507 (BioGRID) [PMID 28718761]; ZRANB1 (BioGRID) [PMID 35944360].
DYNLRB1 is in a complex with DYNC1H1 (IntAct) [PMID 14681455, 24986880]; DYNC1I2 (IntAct) [PMID 14681455, 24986880]; DYNC1LI2 (IntAct) [PMID 14681455, 24986880]; DYNC2H1 (CORUM) [PMID 25205765]; DYNC2I1 (CORUM) [PMID 25205765]; DYNC2I2 (CORUM) [PMID 25205765]; DYNC2LI1 (CORUM) [PMID 25205765]; DYNLL1 (IntAct/CORUM) [PMID 14681455, 24986880, 25205765]; DYNLL2 (CORUM) [PMID 25205765]; DYNLRB2 (CORUM) [PMID 25205765]; DYNLT1 (IntAct/CORUM) [PMID 14681455, 24986880, 25205765]; DYNLT2B (CORUM) [PMID 25205765]; DYNLT3 (CORUM) [PMID 25205765]; NUDCD3 (CORUM) [PMID 25205765].